Transcription factor: TPRX1 (tetrapeptide repeat homeobox 1)
Species: Homo sapiens
Database: ChEA3 tissue library, brain
Content: genes co-expressed with the factor in samples of this tissue

Co-expressed genes (300):
MTATP6P9, CTD-2233C11.3, RP11-56P9.4, RPS27P14, RP11-328C8.2, ADCY10, TARDBPP1, TIMELESS, TGM6, HSPB2-C11orf52, RP11-163O19.16, RPA2P1, CUL4AP1, KRT28, GGTLC1, GGTLC4P, PAGE2B, RP11-393I2.2, HSPB2, RP11-214K3.5, RP11-927P21.7, FAR2, RP11-275I14.2, RASL11A, PIM1,
RP11-241F15.7, PDCD1, HMGN1P35, MYO5BP1, RP11-107P7.6, RP11-1281K21.1, RPS27P29, AC002075.4, NSMCE2, RPS11, FUNDC2, AP000654.5, PRH1-PRR4, RNF139, MRPL3P1, TRIM49D1, KCNA3, TMPRSS11GP, AC008427.2, AC006028.11, CNOT9, RP11-124L9.6, PRMT5, GGTLC3, RP1-138B7.4,
RP11-586E1.1, NDUFB4P5, RP1-168P16.3, NBPF15, RP11-574M7.1, TEKT2, GGT2P, AP000322.53, CH507-396I9.3, DMRT3, CTD-2349B8.1, YBX2, MRPL30P1, SUB1P3, SLX9P3, ZNF296, PGBD4, DCAF13P1, AFTPH, KLC3, PCNPP3, RPL31P15, RP11-672L10.5, RP11-274B21.2, RABEPKP1,
WFDC10B, TMEM141, RP11-126O22.3, RP11-467M13.2, RP11-680G24.1, RPL21P116, ILK, RP11-1195F20.7, BTN2A2, LTB4R2, RP3-399J4.4, CCNB2P1, RP4-591B8.3, SDR16C5, TMEM138, RP11-1236K1.8, RP11-684B2.3, ARHGAP19-SLIT1, AC118758.1, RP4-603I14.3, MAD2L1BP, DCST2, TMPRSS11CP, XRCC6P2, ZSCAN21,
RP1-145M24.1, CPNE1, RP11-126O22.9, RGR, ZDHHC4, RPS2P6, RP11-448N11.2, ASF1B, MAP3K15, SOCS1, RP11-9D8.1, ZCCHC7, RP13-1056D16.2, SLC25A39, RP11-101E3.5, RP11-175B9.3, AFG1L, RP11-567M21.3, RP11-350E12.5, VRK3, RP11-365H23.1, TFAP2C, COX5BP8, ZBTB17, RNF24,
RP11-157F24.1, TMEM236, GYG1P1, RBM6, CTC-235G5.2, RPS3, RP11-79P5.10, KAT2A, CTA-215D11.4, TMEM210, TRIM48, AC006994.1, PMS2P4, ZNF670-ZNF695, EFCAB5, RPL7P6, RP11-506H20.2, RP11-522B15.6, TNIP3, RPSAP14, RPL3P11, HECW2, RP11-460G11.2, ZBTB8A, TRBV30,
SGCA, CTD-2213F21.1, OSTCP2, MYL6P1, SLC19A3, TSSC4, RP11-570J4.2, RPS7P3, AC006116.27, LIG3, FASTKD3, AP004289.1, ASZ1, OR51J1, ADCK5, PRR34, AC007322.1, RP5-947P14.2, SLCO4C1, FTHL17, PRH1, RP11-451M19.2, OPRM1, RP11-265D19.7, ADGRG4,
DMAC2L, SPC24, SUCLA2P1, WI2-2373I1.1, AIFM1, TRIB1, BTF3P2, AC109815.2, SYDE2, RPL7L1P8, NUP107, MTRNR2L9, TRIM60P9Y, AC104131.1, CLK3P2, DUX4L45, QTRT2, MTND6P33, CD300LD, HSP90AB3P, KLF2P4, AOC1, GPR141, DCAF13P3, HMCN2,
ZNF738, ATXN3L, MTND4P22, KRT18P25, TMEM97P2, FOXO3, RP11-163O19.10, MTND5P33, NANOGP5, NEK8, TMEM45B, PKNOX1, AC010412.1, AC022405.1, ZNF283, XKR9, RPL12P1, MTCYBP3, TAS2R46, WFIKKN1, RP11-368M16.10, TRIM27, C1QTNF9, CTB-161J7.2, FAAP24,
SNRNP40, LILRB4, HMGB1P38, RP11-707M1.1, RP1-27O5.3, CTB-159G17.3, FPR2, RP11-252P18.1, RP11-242C24.3, RP11-434D12.1, UNC45B, CH17-39B16.1, RAD51, COX20P1, TGIF2, CTD-2647E9.1, NLRP8, AL022344.2, TNFRSF9, RPL7L1P1, FAM174A, AC007562.1, DHDDS, SPATA31E1, ZNF135,
RP11-439E19.6, LINC00265-2P, AC092170.1, APELA, RPL7, CTD-2017D15.1, ZNF18, SMIM35, SLC47A1, RPL23P11, FTLP3, CICP20, USP9YP2, RP11-732A19.1, AC004980.9, CTC-512J14.7, CBX3P4, ILDR1, DGKZP1, GTF3C2, CEACAM1, RP11-548K12.13, SPRYD4, RP11-155G14.5, CICP11,
NPFFR1, AC008268.2, AC018867.1, SULT2B1, RP11-835E18.4, RBM48, FANCG, RP11-317N8.4, CEP85, PRMT7, RIMBP3B, FCRL1, PPIAL4F, RP5-1116H23.1, RP11-745A24.2, XRCC6P5, PGA3, AC144838.3, RP11-480N24.4, PCOLCE2, ADA2, MTLN, FAM197Y2, TMX2-CTNND1, RP11-690I21.3
